mab-5 (Homeobox protein mab-5)
Caenorhabditis elegans, TransmiR v3, ChIP-seq

Level 1: binding at a predicted promoter (9):
- cel-mir-5549
- cel-mir-249
- cel-mir-8186-1
- cel-mir-8210
- cel-mir-2216
- cel-mir-356a
- cel-mir-354
- cel-mir-239a
- cel-mir-243

Level 2: binding at a promoter supported by high-throughput data (4):
cel-mir-56, cel-mir-54, cel-mir-55, cel-mir-8186-2
